fli1
Homo sapiens, Harmonizome dataset GeneRIF Biological Term Annotations

Fli-1 proto-oncogene, ETS transcription factor. This gene encodes a transcription factor containing an ETS DNA-binding domain. The gene can undergo a t(11;22)(q24;q12) translocation with the Ewing sarcoma gene on chromosome 22, which results in a fusion gene that is present in the majority of Ewing sarcoma cases. An acute lymphoblastic leukemia-associated t(4;11)(q21;q23) translocation involving this gene has also been identified. Alternative splicing results in multiple transcript variants. [provided by RefSeq, Aug 2012] (NCBI Entrez Gene Database, 2313)

Set type: biological term
Association: gene-biological term associations from literature-supported statements describing functions of genes
Measurement: association by literature curation

Genes (31):
BCL2, CCN2, CD34, COL1A2, CTSB, DNMT1, ELF1, EP300, ETS1, EWSR1, FLI1, FLII, GATA1, GP6, HDAC1, HOXB4, IL10, JAK2, KAT2B, KLF1, MYH10, PDPN, PECAM1, PF4, PIAS2,
PLD2, PRKCD, RUNX1, SMAD6, TGFB1, THPO
